Organism: Sus scrofa
Source: Gene Ontology annotations
Aspect: biological process
Evidence codes: IBA biological aspect of ancestor; IEA electronic annotation; ISS sequence or structural similarity

Genes annotated directly (3):
- PPP2R3A (protein phosphatase 2 regulatory subunit B''alpha): involved in, IBA
- CRB2 (crumbs cell polarity complex component 2): involved in, ISS; IEA
- TBX18 (T-box transcription factor 18): involved in, IBA

Genes annotated directly: involved in, IEA (8):
PLXNA2 FOXC2 TAF10 NKX3-1 FOXB1 FOXC1 DLL1 SEMA3C

Further genes annotated to more specific terms (2):
MESP1 MESP2

GO term: somitogenesis
The formation of mesodermal clusters that are arranged segmentally along the anterior posterior axis of an embryo.
Identifier: GO:0001756
Synonyms: formation of mesodermal clusters
Parent terms: is a anterior/posterior pattern specification; is a segmentation; is a anatomical structure formation involved in morphogenesis; part of chordate embryonic development; part of somite development
Child terms with annotated genes: somite rostral/caudal axis specification (2)
